bag cell neuron
Homo sapiens, Harmonizome dataset TISSUES Text-mining Tissue Protein Expression Evidence Scores

Cluster of electrically coupled neurons in the abdominal ganglion of Aplysia that are homogeneous, easily dissected out and release peptides that stimulate egg laying. (BRENDA Tissue and Enzyme Source Ontology, BTO_0000896)

Set type: tissue
Association: protein-tissue associations from automated text-mining of biomedical literature
Measurement: association by text-mining

Genes (40):
- NPS (neuropeptide S)
- SPC25 (SPC25 component of NDC80 kinetochore complex)
- CPD (carboxypeptidase D)
- PCSK1 (proprotein convertase subtilisin/kexin type 1)
- CPE (carboxypeptidase E)
- ABCB6 (ATP binding cassette subfamily B member 6 (LAN blood group))
- PPP6C (protein phosphatase 6 catalytic subunit)
- PPP5C (protein phosphatase 5 catalytic subunit)
- FURIN (furin, paired basic amino acid cleaving enzyme)
- PPP3CC (protein phosphatase 3 catalytic subunit gamma)
- PPP2CB (protein phosphatase 2 catalytic subunit beta)
- PPEF1 (protein phosphatase with EF-hand domain 1)
- PAPSS1 (3'-phosphoadenosine 5'-phosphosulfate synthase 1)
- PPP1CB (protein phosphatase 1 catalytic subunit beta)
- PPP3CB (protein phosphatase 3 catalytic subunit beta)
- PAM (peptidylglycine alpha-amidating monooxygenase)
- PPP1CC (protein phosphatase 1 catalytic subunit gamma)
- PPP3CA (protein phosphatase 3 catalytic subunit alpha)
- CALM3 (calmodulin 3)
- CALM2 (calmodulin 2)
- CALM1 (calmodulin 1)
- KCNC1 (potassium voltage-gated channel subfamily C member 1)
- PPP4C (protein phosphatase 4 catalytic subunit)
- PPP1CA (protein phosphatase 1 catalytic subunit alpha)
- PPP2CA (protein phosphatase 2 catalytic subunit alpha)
- NDUFB11 (NADH:ubiquinone oxidoreductase subunit B11)
- PAX7 (paired box 7)
- INSR (insulin receptor)
- INS (insulin)
- TSKU (tsukushi, small leucine rich proteoglycan)
- SERPINA4 (serpin family A member 4)
- KCNMA1 (potassium calcium-activated channel subfamily M alpha 1)
- SYN1 (synapsin I)
- DNAH8 (dynein axonemal heavy chain 8)
- CNTF (ciliary neurotrophic factor)
- DNM2 (dynamin 2)
- PTPN3 (protein tyrosine phosphatase non-receptor type 3)
- SRC (SRC proto-oncogene, non-receptor tyrosine kinase)
- PTPRD (protein tyrosine phosphatase receptor type D)
- PTPN12 (protein tyrosine phosphatase non-receptor type 12)
